exonuclease activity
Caenorhabditis elegans, Gene Ontology annotations

Catalysis of the hydrolysis of ester linkages within nucleic acids by removing nucleotide residues from the 3' or 5' end.

Identifier: GO:0004527
Parent terms: is a nuclease activity; is a hydrolase activity, acting on ester bonds
Child terms with annotated genes: phosphodiesterase I activity (1); DNA exonuclease activity (14); RNA exonuclease activity (21); 3'-5' exonuclease activity (32); 5'-3' exonuclease activity (9)
Aspect: molecular function
Evidence codes: IBA biological aspect of ancestor; IEA electronic annotation; ISS sequence or structural similarity

Genes annotated directly (3):
- jkk-1 (Dual specificity mitogen-activated protein kinase kinase jkk-1): enables, ISS PMID:12718884
- xrn-1 (5'-3' exoribonuclease 1): enables, IEA
- xrn-2 (5'-3' exoribonuclease 2 homolog): enables, IEA

Genes annotated directly: enables, IEA; IBA (4):
Y56A3A.33, Y17G7B.12, C05C8.5, pqe-1

Further genes annotated to more specific terms (37):
mut-7 W02F12.4 Y57A10A.13 K05G3.1 R02D3.8 polg-1 ZK1098.3 pold-1 eol-1 parn-1 ccf-1 fan-1 dis-3 eri-1 ccr-4 pole-1 cpsf-3 W04A8.4 mrt-2 crn-3 crn-4 panl-2 apn-1 C27H6.9 mrt-1
crn-5 pnpt-1 exo-1 mre-11 C08B6.8 disl-2 crn-1 pde-12 M02B7.2 exo-3 egal-1 parn-2
